Organism: Homo sapiens
Source: GeneSigDB
Tissue: Stem Cell
Study organism: Human
Platform: Illumina HumanWG 6 V1
Source paper: PMID 19331821, SuppTable51

Genes (50):
ADM2 APLN ARRDC4 CA9 CARD9 CDKN1C CEBPG CHAC1 CHRDL2 COXFA4L2 DDIT3 DDIT4 DPT FAM167A FGF11 FLYWCH1 GDF15 GPAT3 HAS3 HMOX1 INHBB IRF1 JAM2 JPH2 KIT
LDLRAD4 LEP MT3 MYH11 N4BP2L2 NQO1 PAPPA PCSK6 PNCK RCAN1 RELN RGCC SERPINB2 SESN2 SLC2A5 SLC3A2 SLFN5 STC2 TAF7L TRIB3 TXNIP ULBP1 WNT2 XAF1 ZNF773

Signature: StemCell_Pilgaard09_59genes
Supplement 5: Genes significantly regulated in ASCs cultured at 5% oxygen relative to ambient conditions at the day 14.
